Organism: Homo sapiens
Source: Harmonizome dataset DisGeNET Gene-Disease Associations
Set type: disease
Association: gene-disease associations curated from genetic association studies
Measurement: genetic association by data aggregation from genome-wide association and other genetic association studies

Genes (9):
- ANXA1 (annexin A1)
- CD34 (CD34 molecule)
- CXCL8 (C-X-C motif chemokine ligand 8)
- GAL (galanin and GMAP prepropeptide)
- KIT (KIT proto-oncogene, receptor tyrosine kinase)
- LGALS1 (galectin 1)
- RUNX3 (RUNX family transcription factor 3)
- TLR4 (toll like receptor 4)
- TNF (tumor necrosis factor)

Set: Lesion Of Stomach
Link: https://www.disgenet.org/browser/0/1/0/C0679408
